L-lysine:L-arginine antiporter activity (GO:0106439)
Mus musculus, miEAA, GO Annotations indirect mature

microRNAs (1):
- mmu-miR-124-3p
